Organism: Homo sapiens
Source: ChEA3 tissue library, prostate
Content: genes co-expressed with the factor in samples of this tissue

Co-expressed genes (300):
DKK1, RP4-742C19.12, RP11-281P11.1, ZNF248, STX1A, PSEN1, SIPA1L1, GPR39, GALNT6, PODXL, APOBEC3C, COL13A1, MANSC4, SMURF2, ADAM19, PLAU, PPARG, OPRL1, LLNLR-271C9.1, SLC35F2, BCAR3, KRT85, CCNY, OPN3, PXDN,
FZD8, SLC20A1, DCBLD2, DCAF4, KRT75, KRT87P, MSMP, ATG16L1, KRT81, PCDHA12, VSTM5, RP11-272G22.2, PTK2, MUC5B, TNNT1, KRT86, ASAP1, INAVA, SEMA7A, CCDC9B, NRP1, ITGA3, LOXL1, ZNF251, COL6A2,
CHML, DRAXINP1, CAMK2G, VCL, SULF2, LPAR1, MARK2P11, BHLHE41, DPF3, PAEP, CTB-60B18.15, UNC13D, VTI1B, FRMD6, COL6A1, MSANTD2, ITGB1, ABLIM3, ADGRE5, CTB-47B8.5, FUT8, TRIM9, SEMA3A, FER1L4, FNTB,
AP3M1, FAM149B1, RP11-545J16.1, CDCP1, ERGIC2, APOBEC3G, STRA6, RGP1, SLCO4A1, SEC24C, RPE65, CYRIB, NRBF2, POLR3A, CTHRC1, CNTNAP3, ZFYVE1, PLS3, CLTRN, MYH16, PKIA, PIGC, B3GALNT1, ANXA7, PDGFB,
HEPHL1, ARHGAP29, MYEOV, FRMD5, POFUT4, MAMLD1, FIBCD1, PTTG1IP, INHBB, CNTNAP3B, SLCO1B3, ANO1, ATG14, CAPN2, C5orf46, VEGFC, MAN1A1, RNF182, ANOS1, HOXB5, MAP4K5, EVA1A, MICALL2, ABCC3, RP11-564P9.1,
PDE1C, EXT1, EXD2, ROS1, CALB1, PSMD4P1, OSBPL7, FGFR1OP2, DCAF5, NOX5, RTRAF, KTN1, VIRMA, APP, EPHA2, MST1R, GSDMD, SERPINB7, IQCJ, STOML3, TMEM156, UBE2G2, GBA2, PGBD1, CREM,
C2CD2, NBN, SPRED1, NUAK1, NUMB, PSMA3, DNAJC9, KRT79, PSMC6, KLF10, RBM25, ZSWIM8, SPIRE1, UBE2Z, SMARCA1, CUL2, AGPS, CHST11, RP11-203F10.1, BCL2L1, RP11-159J3.1, SPAG9, ADO, NHS, ACTN1,
PI3, EFR3A, GGA3, PXN, PPP3CB, SYT16, PARD3, HOXB6, CEP170, SLC26A6, HOXB3, C10orf55, ECD, SPTSSB, VEZF1, CTSC, KLHL5, CGB8, SIRPD, SEMA3F, MYL4, BMAL2, ARB2BP, CAPS, FAM9A,
IL1RAPL2, MAP4K4, GPR173, CLMP, TSPYL5, FGD1, SRSF5, RP13-128O4.3, TSPAN5, SHISA3, TSPAN6, NEU2, RASSF8, ERO1A, P4HA1, SDR42E1P4, HMGA2, IL18, CDC27, DERL1, SIRPB3P, RNMT, BTF3P4, KISS1, WNT7A,
KRTAP4-9, WWTR1, FBXO34, EXOC2, ZNF175, SPRY4, SCG5, RP11-40F6.1, CUEDC1, TNC, DUSP6, AKAP12, ACOT9, NDUFA5P12, CLINT1, SAP30BP, CALM1, RHBDF2, MPRIP, L3HYPDH, TMSB4X, USP12, EHD1, TBC1D23, RIPK2,
OSCAR, PPP4R1, SIX4, PTX3, TRAM1, SAR1A, FBN2, EFNB3, CLCN4, RP11-100G15.7, MET, CTD-2509G16.3, POU1F1, TYK2, PHF20L1, QKI, ETV5, SNPH, GOSR2, PHKA1, LPIN3, KCNN4, PPP6R1, MNAT1, ZC3H12C,
PAX6, MED6, GRPR, DESI2, DNTTIP1, MGAT5B, HERC4, STK17A, IQCJ-SCHIP1, UBASH3B, MSN, ADAMTS14, S100A16, ZNF281, POLG2, RASA1, NEFL, NGEF, PLEKHG5, COTL1, MSANTD4, PYGL, ARHGEF28, EPB41L3, ITGBL1

Transcription factor: NFE2L3 (NFE2 like bZIP transcription factor 3)
